Organism: Homo sapiens
Source: Harmonizome dataset GAD Gene-Disease Associations
Set type: disease
Association: gene-disease associations curated from genetic association studies
Measurement: genetic association by data aggregation from genome-wide association and other genetic association studies

Genes (61):
- ABCA1 (ATP binding cassette subfamily A member 1)
- ABCA2 (ATP binding cassette subfamily A member 2)
- ACAT1 (acetyl-CoA acetyltransferase 1)
- ACAT2 (acetyl-CoA acetyltransferase 2)
- ACE (angiotensin I converting enzyme)
- AHR (aryl hydrocarbon receptor)
- APOA1 (apolipoprotein A1)
- APOB (apolipoprotein B)
- APOE (apolipoprotein E)
- APP (amyloid beta precursor protein)
- ATPAF2 (ATP synthase mitochondrial F1 complex assembly factor 2)
- BCHE (butyrylcholinesterase)
- CELSR2 (cadherin EGF LAG seven-pass G-type receptor 2)
- CETP (cholesteryl ester transfer protein)
- COMT (catechol-O-methyltransferase)
- CST3 (cystatin C)
- CYP26A1 (cytochrome P450 family 26 subfamily A member 1)
- ESR1 (estrogen receptor 1)
- FOLR1 (folate receptor alpha)
- GALNT2 (polypeptide N-acetylgalactosaminyltransferase 2)
- GCKR (glucokinase regulator)
- GRN (granulin precursor)
- HLA-A (major histocompatibility complex, class I, A)
- HMGCR (3-hydroxy-3-methylglutaryl-CoA reductase)
- IL6 (interleukin 6)
- LCAT (lecithin-cholesterol acyltransferase)
- LDLR (low density lipoprotein receptor)
- LIPC (lipase C, hepatic type)
- LIPG (lipase G, endothelial type)
- LPL (lipoprotein lipase)
- LRP1 (LDL receptor related protein 1)
- MAOA (monoamine oxidase A)
- MAPT (microtubule associated protein tau)
- MASP2 (MBL associated serine protease 2)
- MBL2 (mannose binding lectin 2)
- MLXIPL (MLX interacting protein like)
- MMP9 (matrix metallopeptidase 9)
- MTHFR (methylenetetrahydrofolate reductase)
- NAT2 (N-acetyltransferase 2)
- NOS2 (nitric oxide synthase 2)
- NR3C1 (nuclear receptor subfamily 3 group C member 1)
- PARK7 (Parkinsonism associated deglycase)
- PCSK9 (proprotein convertase subtilisin/kexin type 9)
- PLTP (phospholipid transfer protein)
- PON1 (paraoxonase 1)
- PPARG (peroxisome proliferator activated receptor gamma)
- PRNP (prion protein (Kanno blood group))
- PSEN1 (presenilin 1)
- PSEN2 (presenilin 2)
- PSRC1 (proline and serine rich coiled-coil 1)
- SCARB1 (scavenger receptor class B member 1)
- SERPINI1 (serpin family I member 1)
- SNCA (synuclein alpha)
- SORT1 (sortilin 1)
- SREBF1 (sterol regulatory element binding transcription factor 1)
- SREBF2 (sterol regulatory element binding transcription factor 2)
- TGFB1 (transforming growth factor beta 1)
- TNF (tumor necrosis factor)
- TOM1L2 (target of myb1 like 2 membrane trafficking protein)
- TYMS (thymidylate synthetase)
- VLDLR (very low density lipoprotein receptor)

Gene list: dementia
An acquired organic mental disorder with loss of intellectual abilities of sufficient severity to interfere with social or occupational functioning. The dysfunction is multifaceted and involves memory, behavior, personality, judgment, attention, spatial relations, language, abstract thought, and other executive functions. The intellectual decline is usually progressive, and initially spares the level of consciousness. (Experimental Factor Ontology, EFO_0003862)
